Phenotype: protocerebral neuroblast
Species: Drosophila melanogaster
Database: FlyBase phenotype annotations (phenotypic class, or the anatomical structure affected)
Description: A neuroblast located in the protocerebrum. None of these are serial homologues of neuroblasts found in the thoracic neuromeres (Urbach et al., 2016).
Identifier: FBbt:00001334
Parent terms: is a procephalic neuroblast; part of protocerebrum
Child terms with annotated genes: anterior protocerebral neuroblast (1); central protocerebral neuroblast (1); posterior protocerebral neuroblast (1); neuroblast MBp (9); optic neuroblast (3)

Genes whose perturbation gives this phenotype (1):
- dpp (decapentaplegic): dpp<H46> PMID:11731450

Further genes annotated to more specific terms (13):
- ana2 (anastral spindle 2)
- asp (abnormal spindle)
- bun (bunched)
- dpn (deadpan)
- eya (eyes absent)
- foxo (forkhead box, sub-group O)
- hh (hedgehog)
- per (period)
- Rx (Retinal Homeobox)
- spt4 (spt4)
- Spt5 (Spt5)
- tll (tailless)
- vnd (ventral nervous system defective)
